regulation of axon extension involved in axon guidance
Gallus gallus, Gene Ontology annotations

Any process that modulates the frequency, rate or extent of axon extension involved in axon guidance.

Identifier: GO:0048841
Parent terms: is a regulation of axon extension
Regulates: regulates axon extension involved in axon guidance
Child terms with annotated genes: positive regulation of axon extension involved in axon guidance (2)
Aspect: biological process
Evidence codes: IEA electronic annotation

Genes annotated directly (1):
- PLXNA4 (plexin A4): involved in, IEA

Further genes annotated to more specific terms (2):
DSCAM, BMPR2
